Set: hsa-miR-1303
Species: Homo sapiens
Database: Harmonizome dataset TargetScan Predicted Nonconserved microRNA Targets
Description: microRNA 1303. microRNAs (miRNAs) are short (20-24 nt) non-coding RNAs that are involved in post-transcriptional regulation of gene expression in multicellular organisms by affecting both the stability and translation of mRNAs. miRNAs are transcribed by RNA polymerase II as part of capped and polyadenylated primary transcripts (pri-miRNAs) that can be either protein-coding or non-coding. The primary transcript is cleaved by the Drosha ribonuclease III enzyme to produce an approximately 70-nt stem-loop precursor miRNA (pre-miRNA), which is further cleaved by the cytoplasmic Dicer ribonuclease to generate the mature miRNA and antisense miRNA star (miRNA*) products. The mature miRNA is incorporated into a RNA-induced silencing complex (RISC), which recognizes target mRNAs through imperfect base pairing with the miRNA and most commonly results in translational inhibition or destabilization of the target mRNA. The RefSeq represents the predicted microRNA stem-loop. [provided by RefSeq, Sep 2009] (NCBI Entrez Gene Database, 100302284)
Link: http://www.targetscan.org/cgi-bin/targetscan/vert_70/targetscan.cgi?mirg=hsa-miR-1303
Set type: microRNA
Association: target gene-microRNA associations predicted using nonconserved miRNA seed sequences
Measurement: association by computational motif search

Genes (417):
EPHX4, ALG10B, MYO6, NSMAF, SH3YL1, ERI1, MCOLN2, BACH1, L3HYPDH, C7orf33, TNFRSF8, RBM28, VAMP3, ADAM33, EBI3, ANAPC16, TMEM40, STATH, OTOF, C22orf39, ZFP64, PAXIP1, ASL, MTPAP, GALNT13,
CLIC6, AMACR, CDC14A, SENP6, MTERF2, TLL1, ITPRID2, HSPA13, RABL6, PAGR1, FUT3, LANCL2, SBK1, CHRNB1, PIK3C2B, BMP2K, C8orf88, ERLIN2, ZCCHC9, NFKBIZ, LTBP1, OPRM1, MAX, CCDC93, TIPE3,
PDE1C, NSRP1, PDZD7, HMSD, PNPLA5, TRNT1, ZNF607, PAQR5, ERVFRD-1, SHQ1, GORAB, CYP1A2, SC5D, ZNF69, USP43, HSDL2, KLRG1, FAM110C, CLDN1, ACADL, COBL, LRP2BP, AADAT, ZNF45, PDK4,
HOPX, MTRFR, ZFYVE26, KCTD12, SLC35G1, EIF4E, APOL4, CIMAP3, PEAK3, IL1RAP, COMMD2, ABHD5, EBF1, TRIM34, INPP5B, NETO2, AGTR1, ZMAT3, ZNF320, KCNE1, NISCH, PCGF5, CPNE8, FAM9B, NR4A3,
EXOC5, FOXR2, PEG3, CROT, CNGB1, EPB41L2, MRPS14, ATP2C1, CALB1, TRIM6-TRIM34, WDR7, CACTIN, H4C9, ZNRF2, GGA1, SNX31, JPT2, GOLGA6C, AOC2, FAM9A, NKIRAS1, PSMD7, ZNF532, MAGI1, TAB2,
HNRNPU, GATM, GATC, ANKDD1A, TET2, RHOB, FAM81A, TIGD6, GDF9, CCDC179, TOR1AIP2, LRRFIP2, EIF1B, MID1, ADH1B, CWH43, SMIM10, KLHL7, SCCPDH, NIPSNAP3B, ABCB5, BAG2, LRBA, C1RL, CYP2B6,
NUDCD1, FAM228B, TCEANC, ATRNL1, ZNF260, SNX16, CCDC62, PCLAF, SAYSD1, JUNB, PGC, JCHAIN, AQP11, FAM9C, SMPDL3A, RNF32, CCDC117, CD46, LILRB3, COPS2, LRAT, CXCL11, EVI2A, KPRP, PRKRA,
L3MBTL4, H2AJ, AOC3, TMEM121B, KCNJ16, RAP2B, MCMDC2, KCNJ1, CASP14, ANKH, PHTF2, CYP11B1, YWHAZ, MLF1, RSL1D1, SCN3B, RPS3, NCAM1, ODF2L, AKT2, TBXAS1, PTPN20, PIKFYVE, ZBTB8B, P2RY14,
MMP13, IGSF1, RDX, RLIG1, ZNF546, TATDN3, ANP32E, RAD18, SRI, LRRFIP1, ZMAT1, POLR3B, CXADR, SLFN12, ZNF3, RBM43, RWDD2B, STK38L, SKAP1, DMTF1, CYP2U1, SLC12A3, BNIP5, IFI44L, YTHDC1,
POC1A, CCR3, AP3S1, TUBGCP3, PRR23C, SERBP1, TCERG1, GM2A, GUF1, MIA3, WIPI2, PRKACB, PGAP1, PLA2G12A, GCSAM, BTBD8, ZNF485, RPGR, METTL15, ABCA13, PRR27, PSMF1, LSM3, RFLNB, SSX2IP,
NUP133, GOLGA6L9, GCC2, CTSO, PRR11, CNOT4, SAA2, RGPD5, SECISBP2, VSIG10L, AP3M2, LOC100132146, NSF, MIS18BP1, LANCL1, POLH, CPLANE1, KIF13A, DCDC1, RUBCNL, NAA11, EGR2, ZNF672, C1orf216, TMEM214,
RGPD8, RGPD4, RGPD6, KIAA1143, PTGR2, ATG3, DNTT, BOLL, SMARCAD1, PATL1, ANKRD34B, OTUD6B, ARHGAP9, SLC4A5, AHRR, MTMR10, BMPR1A, SLC25A30, MRPS33, HMGCLL1, STAT1, LHX3, ODR4, CSNK1G3, GXYLT2,
CLRN1, SLC23A1, APOL3, CD80, SLC9C2, FRMPD2, INA, SCPEP1, BRCA1, ACOX3, CHRNA5, F2RL3, POGLUT3, AGMO, FAU, PLS3, EYA4, SH2D1B, MAST4, MUCL1, FBXL17, SLC10A1, SLC25A53, PTBP3, CEP350,
MPV17L, SAMSN1, FGF19, FGF11, SH3BP4, SLC2A1, MLANA, ADAM17, NOC3L, MORC1, DDX6, NR5A2, ZNF595, MDFIC, TRAPPC11, ZNF451, FABP2, MED14, AFDN, ZCCHC4, TXNDC5, ZNF507, KATNAL1, MCM9, OSBPL2,
MAL2, RIPK1, CLEC3A, ZNF236, PPT2, BTF3, ZNF558, TMX1, TPRG1, AP1AR, DISC1, TRAPPC8, PAPOLB, ZHX3, MCRS1, TMEM108, USP38, SDHD, LYRM2, MBD1, R3HDM1, FADD, CBFB, SLFN5, SOS1,
FBXO45, VPS54, CXorf38, ZNF75A, GOLPH3L, LNPK, CEACAM6, ST7L, SENP7, ADAT2, SFXN3, DSC3, EDA2R, AHCYL2, GDE1, API5, PLA2G5, GRIN2A, PNPT1, LRATD1, MGP, EEF1AKMT3, ZNF626, FBXO4, ADAM28,
ZNF580, TMEM144, LURAP1L, OPN3, LRRC39, BNIP3L, LRRTM4, CCDC85A, OAS1, NR2F2, MASP1, SORD, HSPA9, MTHFR, FAM218A, MYCT1, CYP7B1
